apocrine sweat gland cancer
Homo sapiens, Harmonizome dataset DISEASES Text-mining Gene-Disease Association Evidence Scores

Set type: disease
Association: gene-disease associations from automated text-mining of biomedical literature
Measurement: association by text-mining

Genes (37):
PIP, ACSM1, ERBB2, PGR, AR, HPGD, ESR1, KRT15, MLPH, HMGCS2, KRT7, PTHLH, S100A7, KRT5, PLIN2, EGFR, TP53, FABP7, DCD, KRT14, PTH1R, S100A9, KRT8, CD86, AKR1C3,
PRLR, MUC5B, FUT4, ESR2, KRT20, GATA3, CDH1, MUC1, CD99, PDLIM7, PTH, MIB1
